Organism: Bos taurus
Source: Gene Ontology annotations
Aspect: molecular function
Evidence codes: IBA biological aspect of ancestor; IEA electronic annotation; ISS sequence or structural similarity

Genes annotated directly (2):
- INSIG1 (insulin induced gene 1): enables, IEA; ISS
- GPR183 (G protein-coupled receptor 183): enables, IEA; ISS; IBA

Genes annotated directly: enables, IEA (4):
GAS1, GPR141, LOC615640, SMO

Genes annotated directly: enables, ISS (4):
CAV1, TMEM97, VDAC1, VDAC2

GO term: oxysterol binding
Binding to oxysterol, an oxidized form of cholesterol.
Identifier: GO:0008142
Parent terms: is a sterol binding
